# ergosterol O-acyltransferase activity

Organism: Saccharomyces cerevisiae S288C
Source: Gene Ontology annotations
Aspect: molecular function
Evidence codes: IBA biological aspect of ancestor; IGI genetic interaction; IMP mutant phenotype

Catalysis of the reaction: acyl-CoA + ergosterol = CoA + ergosterol ester.

Genes annotated directly (2):
- ARE1 (sterol acyltransferase): enables, IGI with ARE2 PMID:10672016; IBA
- ARE2 (sterol acyltransferase): enables, IGI with ARE1 PMID:10672016; IMP PMID:10672016; IBA

Identifier: GO:0034737
Parent terms: is a sterol O-acyltransferase activity
